protein prenylation (GO:0018342)
Caenorhabditis elegans, WormEnrichr library GO Biological Process AutoRIF

Set type: genes linked to the term through PubMed papers that mention both

Genes (20):
- atf-6 (Transcription factor atf-6 homolog)
- atfs-1 (Stress activated transcription factor atfs-1)
- fce-1 (CAAX prenyl protease 1 homolog)
- fntb-1 (Protein farnesyltransferase subunit beta)
- gcy-33 (Soluble guanylate cyclase gcy-33;guanylate cyclase)
- gcy-35 (Guanylate cyclase domain-containing protein;Soluble guanylate cyclase gcy-35)
- gcy-36 (Soluble guanylate cyclase gcy-36)
- glb-5 (Globin domain-containing protein)
- hmgr-1 (3-hydroxy-3-methylglutaryl coenzyme A reductase)
- hsp-6 (Heat shock protein hsp-6)
- hsp-60 (Chaperonin homolog Hsp-60, mitochondrial;Heat shock protein 60)
- K07C5.2 (NADP-dependent oxidoreductase domain-containing protein)
- let-60 (Ras protein let-60)
- lin-1 (ETS domain-containing protein)
- M57.2 (Geranylgeranyl transferase type-2 subunit alpha;Protein geranylgeranyltransferase type II)
- pdl-1 (Phosphodiesterase delta-like protein)
- pek-1 (Eukaryotic translation initiation factor 2-alpha kinase pek-1)
- prkl-1 (LIM zinc-binding domain-containing protein)
- vang-1 (Vang-like protein)
- xbp-1 (X-box-binding protein 1)
